congenital hypomyelinating neuropathy 1
Drosophila melanogaster, Alliance of Genome Resources disease annotations

A congenital hypomyelinating neuropathy that has material basis in homozygous or heterozygous mutation in the EGR2 gene on chromosome 10q21.

Identifier: DOID:0110195
Synonyms: Charcot-Marie-Tooth disease, demyelinating, type 4E; Charcot-Marie-Tooth disease type 4E; Charcot-Marie-Tooth Neuropathy, Type 4e; CHN1; CMT4E; Hypomyelination, severe congenital
Parent terms: is a Charcot-Marie-Tooth disease type 4; is a autosomal dominant disease; is a autosomal recessive disease; is a congenital hypomyelinating neuropathy
Evidence codes: IEA electronic annotation

Associated genes (1):
- sr (stripe): implicated via orthology, IEA based on Egr2 (Mmu)
